Organism: Homo sapiens
Source: miEAA, NPInter mature

microRNAs (30):
hsa-miR-501-3p, hsa-miR-21-3p, hsa-miR-545-3p, hsa-miR-92b-3p, hsa-miR-362-3p, hsa-miR-25-3p, hsa-miR-378b, hsa-miR-34a-3p, hsa-miR-1228-3p, hsa-miR-500a-3p, hsa-miR-3128, hsa-miR-30d-3p, hsa-miR-3138, hsa-miR-589-3p, hsa-miR-217-5p, hsa-miR-92a-1-5p, hsa-miR-329-3p, hsa-miR-422a, hsa-miR-516b-3p, hsa-miR-586, hsa-miR-367-3p, hsa-miR-590-3p, hsa-miR-378a-3p, hsa-miR-378c, hsa-miR-3120-3p,
hsa-miR-127-3p, hsa-miR-548c-3p, hsa-miR-32-3p, hsa-miR-363-3p, hsa-miR-1299

microRNA set: C10orf137
